# Ductal Carcinoma

Organism: Rattus norvegicus
Source: Rat Genome Database disease ontology annotations
Evidence codes: IDA direct assay; ISO sequence orthology

Malignant neoplasms involving the ductal systems of any of a number of organs, such as the MAMMARY GLANDS, the PANCREAS, the PROSTATE, or the LACRIMAL GLAND.

Genes annotated directly (13):
- Spop (speckle type BTB/POZ protein): ISO from CTD PMID:29295717
- Foxa1 (forkhead box A1): ISO from CTD PMID:29295717
- Bcar1 (BCAR1 scaffold protein, Cas family member): ISO from CTD PMID:29295717
- Myc (MYC proto-oncogene, bHLH transcription factor): ISO from CTD PMID:29295717
- Hif1a (hypoxia inducible factor 1 subunit alpha): ISO from CTD PMID:20526721
- Pten (phosphatase and tensin homolog): ISO from CTD PMID:29295717
- Stat5a (signal transducer and activator of transcription 5A): ISO from CTD PMID:15609129
- Tp53 (tumor protein p53): ISO from CTD PMID:29295717
- Agtr1a (angiotensin II receptor, type 1a): ISO from CTD PMID:8389152
- Hsp90aa1 (heat shock protein 90 alpha family class A member 1): IDA PMID:19322027
- Slc2a1 (solute carrier family 2 member 1): ISO from CTD PMID:20526721
- Cdh1 (cadherin 1): ISO from CTD PMID:29295717
- Ca9 (carbonic anhydrase 9): ISO from CTD PMID:20526721

Further genes annotated to more specific terms (236):
Agr2, Mmp2, Socs1, Ndrg1, Pold1, Wif1, Ins2, Pgf, Timp2, Hsd17b1, Ace2, Gstp1, Cldn4, Gen1, Cdkn1a, Mmp9, Mier3, Tgfb2, Krt7, Notch4, Rad54l, Smad4, Socs2, Rb1, Snta1,
S100a8, Egf, Hspa8, Lztr1, Dnmt3b, Csnk1e, Anxa1, Vhl, Tymp, Slco1b2, Fgd1, Fgf2, Muc4, Ang, Mdm2, Muc17, St14, Ptgs2, Atm, Prkca, Tgfb3, Cdkn2a, Ptger1, Ccl5, Mmp13,
Thbs1, Heatr1, Ccnd2, Hoxb13, Pparg, Zzz3, Fscn1, Hspa1a, Kit, Timp4, Calr, Anxa2, Palb2, Xrcc1, Bnip3, Adgrb1, Ccnd1, Socs3, Adam28, Adam9, Atf4, Aurka, Pld1, Tgfbr2, Src,
Ager, Ptprb, Ezh2, Nos2, L1cam, Areg, Sod2, Igf1r, Pak2, Muc1, Prkci, Runx3, Il13, Arpc2, Ar, Cd44, Vegfa, Rac1, Ntrk3, Vegfd, Pgr, Arg2, Fosl1, Ptk2, Cbx7,
Rala, Cxcl11, Faslg, Mapk8, Tgfb1, Abcb1a, E2f1, Cdk4, Mir494, Glipr2, Msh6, Brca1, Yeats2, Pms1, Jup, Ncoa4, Msln, Il18, Stk11, Got1, Tmprss3, Kras, Nefl, Pcna, Kdm2b,
Hey1, Tff1, Klk10, Erbb2, Tnfrsf10b, Hspa1b, Bcl2, Cdkn2a_v2, Met, Brca2, Rad50, Kitlg, Notch3, Ptges, Rela, Tgfbr1, Hoxb7, Mir155, Hey2, Muc3a, Vnn1, Adam8, Muc5b, Casp6, Xiap,
Pik3cg, Fubp1, Ubr5, Osm, Vegfc, Muc5ac, Bmi1, Hes1, Akr1c3, Cdkn2a_v1, Ptprm, Hdac1, Apc, Ace, Foxm1, Brms1, Ldhb, Cd274, Il4, C1h19orf33, Birc5, Nfe2l2, Clu, Inha, Smad2,
Cckar, Cd59b, Serpinb5, Anxa5, Erbb4, Tert, Top2a, Slc2a2, Rictor, Fhit, Bsg, Serpina1, Cckbr, Dtx1, Dnmt1, Tsc2, Crkl, Cdk6, Bag1, Alb, Smo, Dtx4, Gpnmb, Nme1, Mcm7,
Igf1, Ikbkb, Plk4, Akr7a2, Msh2, Nbn, Il4r, Tp73, Cd40, Rnf2, Apoc1, Pik3r2, Flt1, Notch1, Foxc1, Ccnd3, Map3k7, Pax6, Palld, Jag1, Dlg1, Akt1, Tmbim6, Ebag9, Anxa8,
Mgmt, Jag2, Kiss1, Mir873, Rxra, Men1, Erbb3, Map2k4, Mapk3, Nherf1, Mir142

Identifier: DOID:9008138
Synonyms: ductal carcinomas
Parent terms: is a adenocarcinoma; is a Ductal, Lobular, and Medullary Neoplasms
Child terms with annotated genes: ductal carcinoma in situ (56); breast ductal carcinoma (81); pancreatic ductal carcinoma (135)
